Organism: Bos taurus
Source: Gene Ontology annotations
Aspect: cellular component
Evidence codes: IBA biological aspect of ancestor

Genes annotated directly (1):
- LYRM4 (LYR motif containing 4): part of, IBA

Further genes annotated to more specific terms (5):
- FXN (frataxin)
- NFS1
- ISCU (iron-sulfur cluster assembly enzyme)
- LOC533308 (iron-sulfur cluster scaffold homolog (E. coli)-like)
- NDUFAB1 (NADH:ubiquinone oxidoreductase subunit AB1)

GO term: L-cysteine desulfurase complex
A protein complex capable of cysteine desulfurase activity decomposing L-cysteine to L-alanine and sulfur. It belongs to a ubiquitous family of pyridoxal 5-phosphate (PLP)-dependent enzymes.
Identifier: GO:1990221
Parent terms: is a sulfurtransferase complex
Child terms with annotated genes: mitochondrial [2Fe-2S] assembly complex (6)
